# reticulocyte

Organism: Homo sapiens
Source: Harmonizome dataset TISSUES Curated Tissue Protein Expression Evidence Scores
Set type: tissue
Association: protein-tissue associations by integrating evidence from manual literature curation
Measurement: association by literature curation

An immature red blood cell that appears especially during regeneration of lost blood and has a fine basophilic reticulum formed of ribosomal remains. (BRENDA Tissue and Enzyme Source Ontology, BTO_0001173)

Genes (9):
ADD2, MPP1, EPB41, ADD1, MT1E, BLVRB, DMTN, CD44, EPB42
